Organism: Rattus norvegicus
Source: Gene Ontology annotations
Aspect: molecular function
Evidence codes: IBA biological aspect of ancestor; IDA direct assay; IEA electronic annotation; ISO sequence orthology

Genes annotated directly (1):
- Aldh9a1: enables, IDA PMID:10702312; IEA; IBA; ISO

GO term: 4-trimethylammoniobutyraldehyde dehydrogenase (NAD+) activity
Catalysis of the reaction: 4-(trimethylamino)butanal + NAD+ + H2O = 4-(trimethylamino)butanoate + NADH + 2 H+.
Identifier: GO:0047105
Parent terms: is a aldehyde dehydrogenase (NAD+) activity
